Canine adenovirus 2 strain Toronto A 26-61: curated Gene Ontology annotations
Source: UniProt-GOA
Evidence codes: ISS sequence or structural similarity

symbiont-mediated perturbation of host ubiquitin-like protein modification (biological process, GO:0039648)
- P14266 (E1B 55 kDa protein): involved in, ISS

ubiquitin-like ligase-substrate adaptor activity (molecular function, GO:1990756)
- P14266: enables, ISS

host cell cytoplasm (cellular component, GO:0030430)
- P87568 (Early E4 30 kDa protein): located in, ISS
- P14266: located in, ISS; is active in, ISS

host cell nucleus (cellular component, GO:0042025)
- P87568: located in, ISS
- POL (DNA polymerase): located in, ISS
- P14266: located in, ISS
- P14264 (Early E1A protein): located in, ISS
